Structure: antennal lobe glomerulus DL5
Species: Drosophila melanogaster
Database: Alliance of Genome Resources curated wild-type expression
Description: Dorso-lateral glomerulus of the adult antennal lobe. It lies lateral to glomerulus DM3 and medial to glomerulus DL1. It is larger in females than males (Grabe et al, 2016).
Identifier: FBbt:00003970
Synonyms: antennal glomerulus DL5
Parent terms: is a adult olfactory antennal lobe glomerulus

Genes expressed here (1):
- Or7a (Odorant receptor 7a): (adult stage, in situ reporter); (adult stage, in situ reporter) PMID:16139208
